# tRNA methyltransferase activator activity

Organism: Candida albicans SC5314
Source: Gene Ontology annotations
Aspect: molecular function
Evidence codes: IBA biological aspect of ancestor

Binds to and increases the activity of a methyltransferase.

Genes annotated directly (1):
- CAALFM_C208840WA (RNA methylation protein): enables, IBA

Identifier: GO:0141106
Parent terms: is a enzyme activator activity; is a methyltransferase regulator activity
